# sulfanilamide

Organism: Homo sapiens
Source: DrugCentral

Targets (12):
- CA1 (carbonic anhydrase 1): pKi 6.52; enzyme
- CA12 (carbonic anhydrase 12): pKi 7.43; enzyme
- CA13 (carbonic anhydrase 13): pKi 7.49; enzyme
- CA14 (carbonic anhydrase 14): pKi 5.27; enzyme
- CA2 (carbonic anhydrase 2): pKi 6.62; enzyme
- CA3 (carbonic anhydrase 3): pKi 6.01; enzyme
- CA4 (carbonic anhydrase 4): pKi 5.52; enzyme
- CA5A (carbonic anhydrase 5A): pKi 4.49; enzyme
- CA5B (carbonic anhydrase 5B): pKi 5.44; enzyme
- CA6 (carbonic anhydrase 6): pKi 6.03; enzyme
- CA7 (carbonic anhydrase 7): pKi 7.15; enzyme
- CA9 (carbonic anhydrase 9): pKi 6.62; enzyme
